Organism: Homo sapiens
Source: miEAA, miRWalk GO mature

microRNAs (148):
hsa-let-7a-5p, hsa-let-7b-5p, hsa-let-7c, hsa-let-7c-5p, hsa-let-7d-5p, hsa-let-7e-5p, hsa-let-7f-5p, hsa-let-7g-5p, hsa-miR-1-3p, hsa-miR-100-5p, hsa-miR-101-3p, hsa-miR-103a-3p, hsa-miR-106a-5p, hsa-miR-106b-3p, hsa-miR-106b-5p, hsa-miR-10a-5p, hsa-miR-10b-5p, hsa-miR-122-5p, hsa-miR-1226-3p, hsa-miR-1229-3p, hsa-miR-124-3p, hsa-miR-1260b, hsa-miR-128-3p, hsa-miR-1295a, hsa-miR-1301-3p,
hsa-miR-1303, hsa-miR-1307-3p, hsa-miR-130a-3p, hsa-miR-130b-3p, hsa-miR-130b-5p, hsa-miR-132-3p, hsa-miR-133a-3p, hsa-miR-133b, hsa-miR-135a-5p, hsa-miR-138-5p, hsa-miR-141-3p, hsa-miR-142-3p, hsa-miR-145-5p, hsa-miR-146a-5p, hsa-miR-148a-3p, hsa-miR-148b-3p, hsa-miR-153-3p, hsa-miR-155-5p, hsa-miR-15a-5p, hsa-miR-15b-5p, hsa-miR-16-5p, hsa-miR-17-3p, hsa-miR-17-5p, hsa-miR-181a-5p, hsa-miR-181b-5p,
hsa-miR-183-5p, hsa-miR-185-5p, hsa-miR-186-5p, hsa-miR-18a-3p, hsa-miR-18a-5p, hsa-miR-192-5p, hsa-miR-193b-3p, hsa-miR-196a-5p, hsa-miR-196b-5p, hsa-miR-197-3p, hsa-miR-200c-3p, hsa-miR-206, hsa-miR-20a-3p, hsa-miR-20a-5p, hsa-miR-21-5p, hsa-miR-215-5p, hsa-miR-218-5p, hsa-miR-221-3p, hsa-miR-222-3p, hsa-miR-23a-3p, hsa-miR-23b-3p, hsa-miR-24-3p, hsa-miR-25-3p, hsa-miR-26a-5p, hsa-miR-26b-5p,
hsa-miR-296-3p, hsa-miR-29a-3p, hsa-miR-29b-3p, hsa-miR-29c-3p, hsa-miR-302a-3p, hsa-miR-302b-3p, hsa-miR-30a-5p, hsa-miR-30b-5p, hsa-miR-30c-5p, hsa-miR-30d-5p, hsa-mir-31, hsa-miR-31-5p, hsa-miR-3176, hsa-miR-32-5p, hsa-miR-320a-3p, hsa-miR-320b, hsa-miR-320d, hsa-miR-324-5p, hsa-miR-326, hsa-miR-328-3p, hsa-miR-330-3p, hsa-miR-331-3p, hsa-miR-335-5p, hsa-miR-339-5p, hsa-miR-340-5p,
hsa-miR-34a-5p, hsa-miR-34b-3p, hsa-miR-34b-5p, hsa-miR-34c-5p, hsa-miR-3605-3p, hsa-miR-361-5p, hsa-miR-3620-3p, hsa-miR-370-3p, hsa-miR-372-3p, hsa-miR-375-3p, hsa-miR-377-3p, hsa-miR-378a-3p, hsa-miR-421, hsa-miR-423-3p, hsa-miR-423-5p, hsa-miR-424-5p, hsa-miR-429, hsa-miR-449c-5p, hsa-miR-451a, hsa-miR-455-3p, hsa-miR-484, hsa-miR-488-5p, hsa-miR-500a-5p, hsa-miR-503-5p, hsa-miR-504-5p,
hsa-miR-505-3p, hsa-miR-505-5p, hsa-miR-520c-3p, hsa-miR-532-3p, hsa-miR-562, hsa-miR-615-3p, hsa-miR-633, hsa-miR-644a, hsa-miR-661, hsa-miR-7-5p, hsa-miR-744-5p, hsa-miR-758-3p, hsa-miR-760, hsa-miR-877-3p, hsa-miR-877-5p, hsa-miR-9-5p, hsa-miR-92a-3p, hsa-miR-92b-3p, hsa-miR-93-3p, hsa-miR-93-5p, hsa-miR-98-5p, hsa-miR-99b-3p, hsa-miR-99b-5p

microRNA set: GO0030424 axon
